# positive regulation of synaptic vesicle endocytosis

Organism: Gallus gallus
Source: Gene Ontology annotations
Aspect: biological process
Evidence codes: IEA electronic annotation

Any process that activates or increases the frequency, rate or extent of synaptic vesicle endocytosis.

Genes annotated directly (2):
- TOR1A (torsin family 1 member A): involved in, IEA
- ABCA13 (ATP binding cassette subfamily A member 13): involved in, IEA

Identifier: GO:1900244
Synonyms: up regulation of synaptic vesicle endocytosis; up-regulation of synaptic vesicle endocytosis; upregulation of synaptic vesicle endocytosis
Parent terms: is a positive regulation of endocytosis; is a regulation of synaptic vesicle endocytosis; is a positive regulation of synaptic vesicle recycling
Regulates: positively regulates synaptic vesicle endocytosis
